amyloidosis, hereditary systemic 3
Homo sapiens, GenCC gene-disease validity submissions

Identifier: MONDO:0971008

Genes (1):
- APOA1 (apolipoprotein A1): strong (autosomal dominant, PanelApp Australia)
